# protein localization to postsynapse

Organism: Homo sapiens
Source: Gene Ontology annotations
Aspect: biological process
Evidence codes: ISS sequence or structural similarity

Any process in which a protein is transported to, and/or maintained at the postsynapse, the part of a synapse that is part of the post-synaptic cell.

Genes annotated directly (1):
- ZDHHC15 (zDHHC palmitoyltransferase 15): involved in, ISS

Further genes annotated to more specific terms (32):
SCRIB, LGI1, C1QL3, EXOC4, ERBB4, NSG1, DLG2, C1QL2, DLG1, CACNG7, CACNG3, NPTX1, GPHN, RAPSN, LRRC7, GRIP1, RAB8A, LHFPL4, RAB11A, SACM1L, CNIH3, NETO2, STX3, DLG4, GRIP2,
NETO1, CACNG2, ERBB2, GIT1, VWC2, VPS35, ZDHHC2

Identifier: GO:0062237
Parent terms: is a protein localization to synapse
Child terms with annotated genes: protein localization to postsynaptic membrane (32)
